Organism: Mus musculus (genes given as human orthologs)
Source: Harmonizome
observed phenotypes of transgenic mice collected from mouse phenotyping studies

BMAL1, ENPP1 (calcified tendon; pathologic deposition of calcium salts in the tendons (Mammalian Phenotype Ontology, MP_0003198))
EPO, HBA1, SOD2 (hyperoxia; elevated concentration of O2 in the blood, alveoli or other tissues resulting in the increased pressure of this component of body gases (Mammalian Phenotype Ontology, MP_0002319))
DRD2, GAL3ST1, GAMT, CCN3, NRG1, SLC12A6 (limp posture; lack of rigidity of the carriage of the body (Mammalian Phenotype Ontology, MP_0001506))
CDKN1C, COL19A1, LDB3 (dysphagia; Difficulty in swallowing. (Human Phenotype Ontology, HP_0002015))
TOR1A (enlarged cerebellum; An abnormally increased size of the cerebellum compared to other brain structures. (Human Phenotype Ontology, HP_0012081))
AGPAT2, BSCL2, PCK1, PPARG, CAVIN3, TRIB1 (lipodystrophy)
EPO (hyperventilation; Hyperventilation refers to an increased pulmonary ventilation rate that is faster than necessary for the exchange of gases. Hyperventilation can result from increased frequency of breathing, an increased tidal volume, or both, and leads to an excess intake of oxygen and the blowing off of carbon dioxide. (Human Phenotype Ontology, HP_0002883))
CASR, CYP27B1, PHEX, RGN, SIK3, VDR (rickets; A bone remodeling disease that has_material_basis_in a vitamin D deficiency in children which results_in softening and deformity located_in bone. (Experimental Factor Ontology, EFO_0005583))
COL4A1, COL4A2, FOXE3, GJE1, PAX6 (polar cataracts; a lens opacity, usually disk-shaped, that is limited to an area in the anterior or posterior pole of the lens capsular region (Mammalian Phenotype Ontology, MP_0010258))
APRT, GRHPR, SLC26A1, SLC2A9 (nephrolithiasis; Formation of stones in the KIDNEY. (Experimental Factor Ontology, EFO_0004253))
GRID2 (titubation; Nodding movement of the head or body. (Human Phenotype Ontology, HP_0030187))
AGTR2, CYP26A1, FOXD1, NOG, PBX1, RET (ectopic kidney; A developmental defect in which a kidney is located in an abnormal anatomic position. (Human Phenotype Ontology, HP_0000086))
ATP2A2 (toenail hyperkeratosis; keratin extensions from the toenails (Mammalian Phenotype Ontology, MP_0000582))
DLX5, FOXI1 (enlarged utricle; increased size of the larger of the two sacs in the vestibule (Mammalian Phenotype Ontology, MP_0004335))
LOXL1 (uterus prolapse; downward movement, and possible external appearance, of the uterus through the vagina (Mammalian Phenotype Ontology, MP_0005577))
ATCAY, SPTBN4 (dysmetria; A type of ataxia characterized by the inability to carry out movements with the correct range and motion across the plane of more than one joint related to incorrect estimation of the distances required for targeted movements. (Human Phenotype Ontology, HP_0001310))
FCER1A, PLAT, PLAU (reduced thrombolysis; reduced ability or inability to break up (lyse) blood clots that are restricting the blood flow (Mammalian Phenotype Ontology, MP_0003423))
ADCY3, CEP290, CNGA2, MKKS, UBR3 (anosmia; An inability to perceive odors. This is a general term describing inability to smell arising in any part of the process of smelling from absorption of odorants into the nasal mucous overlying the olfactory epithelium, diffusion to the cilia, binding to olfactory receptor sites, generation of action potentials in olfactory neurons, and perception of a smell. (Human Phenotype Ontology, HP_0000458))
ATP4A, NEUROG3, SHH, THBS1, TP63 (gastric metaplasia)
CDK5, FGF9, KLF7 (hypopnea; breathing that is shallower and/or slower than normal (Mammalian Phenotype Ontology, MP_0001956))
NHLH2, PRL, TIMP1 (prolonged proestrus; increase in the length of the proestrous phase of the estrous cycle in female animals (Mammalian Phenotype Ontology, MP_0009014))
NF2 (osseous metaplasia; the formation of mature bone elements in the stroma of a neoplasm (Mammalian Phenotype Ontology, MP_0010347))
NKX3-2, CCN3, SOX11 (barrel chest; A rounded, bulging chest that resembles the shape of a barrel. That is, there is an increased anteroposterior diameter and usually some degree of kyphosis. (Human Phenotype Ontology, HP_0001552))
SMAD4 (duodenum polyps)
ALDH1A2, FN1, HSD17B7, PKD1, PTK2, TSC2 (thick myocardium; increased thickness of the heart muscle layer (Mammalian Phenotype Ontology, MP_0010656))
AHR, APC, SMAD4, STK11, TP53 (gastric polyps; abnormal tissue masses that protrude into the lumen of the stomach and are tethered to the wall of the stomach (Mammalian Phenotype Ontology, MP_0003299))
ENG (tail telangiectases; vascular lesion formed by dilation of a group of small blood vessels in the tail (Mammalian Phenotype Ontology, MP_0004177))
CYLD, IL6ST, KITLG, PLG, TGFB1 (gastric ulcer; A peptic ulcer of the gastric mucosa. (BRENDA Tissue and Enzyme Source Ontology, BTO_0002990))
CDH23, CPLX2, WHRN, MYO7A, NDUFS4, THBS2 (tail dragging; pulling the tail along with difficulty or effort; may be due to paralysis or weakness (Mammalian Phenotype Ontology, MP_0005507))
DACT1, FMN1, FOXC1, RET, SPRY1 (blind ureter; a ureter ending in a blind-ended segment or pouch (Mammalian Phenotype Ontology, MP_0011797))

Collection: MPO Gene-Phenotype Associations
